# NAC13 (AT1G32870) (part 1 of 2)

Organism: Arabidopsis thaliana
Source: AGRIS AtRegNet

DAP-seq targets, PMID 27203113 (4625):
AT4G31320, PANC, AT5G39090, AT2G26240, AT1G53440, AT2G17940, TET2, AT3G21120, GH9B17, AT4G30170, 5PTase14, PAP3, AT4G14320, TPR12, MIR397a, AT2G44330, AT4G39840, SBT3.3, AT4G00700, WRR4, AT5G34864, AT4G11580, mtHsc70-1, CYP735A2, AT3G09330,
AT2G38590, CYP714A2, sks12, GNL2, AT5G67540, AT1G79480, A/N-InvD, NCED6, AT2G28200, GLP4, EXPA12, IPT7, AT4G02820, CR88, AT1G62790, SNF7.2, FRD3, AT5G60530, AT1G12244, AT2G31345, TMN6, CHX9, CDC25, AT4G23515, AT2G19890,
AT5G58210, AT3G59710, AT1G29480, AT5G10660, MYB305, AT1G57850, FRB1, AT2G39000, AT1G31520, AT3G58230, AP4.3A, p24beta2, AT3G07230, AT4G14350, CPK13, AT3G11310, AT1G43030, BOP1, AT1G17780, AT5G41110, ABCG28, cPT4, AT5G37250, AT3G30160, AT4G24840,
HKL3, AT4G24140, AT3G13480, AT2G34655, AT5G13350, AT1G21480, AT4G33467, AT4G16935, IBR1, BGAL14, PPa3, ALPHA DOX2, PUB8, AT1G49750, AT3G45540, AT3G42233, CRL, AT5G35540, AT3G57958, AT3G33193, AT1G33470, CPK19, AT1G54300, AT3G47610, AT4G14260,
AT3G02300, AT3G56350, AT2G05420, PAO5, DRH1, TIP1;3, AT3G24250, AT3G24100, CYP71B16, AT5G34867, AT5G57670, AT5G36210, AT2G40620, AT5G56200, AT2G24340, AT2G30160, AT1G68820, AT1G30050, ENODL1, AT1G36440, AT4G14650, MC8, AT2G25200, AT4G04260, AtIPCS1,
SIP1, AT1G13730, AT3G11773, SCPL32, AT1G17620, AT2G31100, AT4G25930, AT5G37860, AT5G34839, AT5G51800, AT3G25550, AT5G10110, AT1G57690, AT1G36927, FUT10, GER1, AT1G53530, AT2G39860, AT2G27440, AT1G76892, AT1G68970, PSBP-1, AT1G34570, AT4G22592, AT1G26590,
AT5G37450, AT5G48690, AT2G30540, AT2G14090, ML4, CBL9, AT1G30150, PPOX, AT3G26470, AT5G10730, AT1G54120, AT4G39670, AT2G28780, AT4G02630, AT5G02660, AT2G16450, AT5G55900, PHR2, PGP10, AT3G62620, AT1G32700, WRKY25, AT2G27420, CYP702A8, NAC057,
AT4G18080, AT5G67090, MYB61, AT3G16851, AT3G42798, AT1G66460, AT4G20880, AT3G61560, AT1G50210, AT2G36695, RABB1a, FUT5, AT4G10500, MLP28, RKD1, AT5G06740, AT3G47180, AT3G01950, AT2G17590, AT3G15280, AT2G04250, AT2G05490, CRF3, LCR48, GAUT2,
AT4G24480, AT1G08790, AT5G17600, AT4G30872, AT1G66235, GSL11, AT2G40390, AT1G55690, AT5G03620, AT3G16880, TRXF2, AT1G71940, AT3G21680, AT3G45500, AT1G22420, AT5G54540, AT5G42323, ChiC, MIR156h, AOC1, CHX16, AT4G20220, AT1G58120, BRI1, SSL2,
AT2G44830, AT2G04050, PMT6, MYB68, PUM9, FLN2, AT5G65380, AT2G46170, BGLU47, scpl33, AT1G30814, AT3G15960, AT2G14247, AT5G44440, AT3G13600, AT4G37705, bZIP75, AT1G54035, AT4G05071, SBP3, KEA3, AT2G45920, RPL24A, AT2G26690, MEF22,
AT5G42120, ABCB14, AT3G03790, AT3G15300, AT5G49760, AT3G09550, AT1G20500, KAPP, AT1G11670, UGT71B5, AT1G20750, CYP71B32, AT2G19893, MPK5, AT4G00467, AT3G13840, EXO70A2, APRR4, AT4G19160, AT1G48980, AT1G28020, AT3G51930, AT5G56452, AT4G19050, AT5G07640,
hemf2, AT3G58240, AT3G45070, PAD3, CAB1, PAB3, AT3G22730, AT1G21990, ABCG22, AT3G24615, AT4G13590, AT1G12250, AGL103, AT1G09370, GT13, AT3G23360, AT2G16840, AT5G56050, AT4G25070, GLR2.3, AT2G34000, CHX4, ABCG29, DML2, AT5G18150,
EMB2771, LHT2, ABCF1, AT4G21420, AT4G21020, YSL2, AT1G66760, AT5G05282, PTL, TET14, AT1G58090, AT5G37790, AT2G31710, AT1G29560, AT1G50680, UNE17, RLK1, AT1G68330, AT4G02650, AT3G28040, AT3G55550, AT1G50330, AT5G48940, AT2G43880, CRK41,
AT5G57960, CYP89A2, AT2G16730, AT2G33680, RTL1, TBL22, BCAT-2, GLN1.3, AT5G44400, AT5G64855, AT2G38823, CYP71B24, AT5G41250, AT5G05250, AT4G11950, AT2G18810, AT2G06500, AT4G13620, TPX2, AT3G19310, AT2G17000, AT1G26690, LOX1, LD, AT5G29210,
CYP94B1, GH9C2, AAP4, PIRL5, AT1G17310, AT5G16900, MYB67, AT3G15770, KCO2, AT2G14830, AT2G01810, AT5G61350, CYP96A14P, AT4G22485, FLA2, AT2G03010, AT3G10290, AT3G02250, AT4G20040, AT5G26717, CYP71B5, AT2G16750, AT3G19940, CYCB2;4, CA2,
AT2G38500, AT1G66130, AT2G29770, SPPL5, CYP87A2, AT3G19430, AT2G29800, PGK, AT2G20970, SWI1, AT5G40680, ROPGEF3, GEX1, AT2G43930, YUC11, AT2G30220, AT2G21195, AT5G38520, AT1G70430, AT5G18130, AT3G29788, AT3G24780, AT1G78990, AT5G24430, AT1G74750,
AT3G58420, AT5G04390, AT2G17460, AT1G61575, AT2G22360, AT3G53690, HEMA3, AT2G19420, AT2G24791, AT2G21680, MCM5, AT5G46460, BGAL15, AT3G24580, CSLC04, AT5G24200, AT2G28490, AT1G18540, AT1G05700, AT5G22930, AT1G64107, AT3G13910, AT4G04090, AT2G32140, CLL2,
AT1G64820, SMP1, AT3G13010, MIR172d, AT2G14980, AT5G46510, AT2G21510, AT5G24790, MYB104, AT4G24050, AT3G30840, AT3G58360, AT1G65483, LBD10, AT3G11405, CYP718, STP4, AT5G16590, AT1G02540, ACS2, AT1G38430, AT1G55770, CYP81D6, AT4G20190, AT1G29660,
SIEL, AT2G35430, AT1G57590, AT3G18870, AT1G63870, FRO1, ABCA4, AT1G04680, MAP2B, AT2G36430, ABCG9, MYB28, SMO2-1, NDB3, AT4G06526, AT3G32160, AT4G14060, AT5G25955, CPK25, AT4G01230, AT1G14070, AT2G29220, AT4G04423, ATXR6, AT5G53380,
AT4G34450, AT2G18190, AT4G35120, AT3G04650, AT1G13670, AT1G69860, UGT71C4, FBA8, RPB5E, AT3G49970, THH1, AT3G50290, AGL94, PG1, DTA4, AT4G17080, AT1G17010, AT1G30910, AT1G11990, LACS2, NPY4, AT1G24650, AT1G52300, AT1G30350, AT1G29025,
AT5G11830, AT4G24320, AT2G24800, AT5G42290, UMAMIT16-psi, AT4G15420, RLP43, AT1G46912, STY2, CYP705A12, GDH1, AT1G27180, GRH1, AT1G33430, AT3G51870, QWRF4, AT5G42930, AT2G25770, AT1G45100, AT3G60060, UBC30, AT1G28180, AT1G03050, PAH2, AT2G20625,
AT1G80320, AT3G19610, PPa5, WNK9, AT1G52140, AT2G01275, AT4G06629, SULTR2;1, AT5G61280, PIA1, AT5G24640, AT3G50730, AT3G20700, INP1, AT3G47040, AT1G69070, RSH4, CCR4, FLA11, AT2G36815, AT1G68735, CYP708A1, AT2G26450, AT3G28580, CYP76C6,
MES17, AT3G29300, AT3G63233, AGL16, CPL5, BLT, FACE2, AT4G16790, LAC16, UBC10, AT3G43670, AT2G31460, AT1G76360, AT4G24910, AT1G04500, NBP35, GPX2, DLAH, AT1G14500, sks4, AT2G34750, AT1G36110, AT5G28470, AT4G01810, AT3G17270,
AT4G35150, XTH21, AT2G26500, AT2G37660, AT4G11810, AT4G04547, GATL10, AT2G05430, PERK6, AT3G10910, CYP71B28, AT5G18850, TIP2, cwINV6, AT1G13640, AT5G23665, AT2G33010, SRG1, ARI5, BHLH100, PUP19, AT1G47350, AT3G30813, AT5G13140, AT4G10370,
AT3G45670, AT2G41445, AT1G75720, AT1G23940, OPT5, AT1G09812, MEE55, IAA33, AT3G47030, AT5G60010, AT5G52355, AT4G34930, UGT73B4, CBL7, AT5G61090, GLR1.1, AT5G44410, AT1G21350, AT2G43261, AT5G27870, AT2G43120, AT3G44760, ABCB21, AT5G24180, BAM6,
NAC050, AT5G66607, UGT74E2, AT5G18730, AT2G15695, AT4G19370, AT4G09930, CYP705A23, AT2G33430, AT1G72500, AT4G12423, AT5G27230, CAD1, AT1G52190, PSBQ-2, AT1G61850, AT1G23300, AT4G04980, AT3G25470, CYP96A7, AT4G22250, AT1G03390, AT3G28170, AT1G61330, AT3G53990,
ILL5, AT1G11482, LUP1, AT1G10890, HSFA9, AT5G40070, AT5G53240, CYCD7;1, AT5G17340, AT4G03873, GAE2, scpl47, AT3G14760, GFA2, AT4G00780, ACS11, AT5G53420, CCD8, PHB4, PDE247, Cand7, SEOa, HAK5, AT5G54990, KAT3,
PAO1, AT1G48640, VLN3, AT1G31300, FBA6, AT3G55590, AT4G21640, AT1G63535, AT3G26935, AT2G18150, AT4G39020, PKT4, GGPS4, SYP131, AT2G33200, AT1G23640, AT1G24580, AT1G19086, A7, AT1G32920, AT3G16510, LEJ1, AFR, AT1G60320, PORB,
FRI, SHR, COL1, AT3G28850, TPS11, NDA2, AT2G26695, AT1G67000, AT1G70550, AT5G66260, PDF2, AT4G13180, AT3G03930, PP2-B15, BHLH101, AT2G47895, CRK5, AT1G23710, AT2G46308, AT5G37140, AT3G15350, RIC3, AT2G43270, AT3G25600, CYP83A1,
ABCA7, SAMBA, CYP71B27, AT1G06148, AT1G32250, SOB5, AT5G48205, AT4G14740, AT5G25530, AT5G48140, AT1G18960, AT3G45730, AT1G14580, AT4G21970, AT5G14602, AT3G07250, AT1G36890, GR-RBP3, AT1G23690, RING1, AT3G44970, WRKY9, AT3G51325, UCC3, AT1G68220,
AT5G06278, MLO13, PPI2, AT3G22440, AT2G04840, AT5G04680, AT3G14380, EBS3, AT5G45990, NIT2, AT2G04070, ALA2, RRP41, CYP96A5, EXPA15, AT3G59620, AGP22, NMT1, AT5G51320, AT4G34920, AT5G62065, AT4G27585, BGLU24, AT2G04790, AT1G64560,
AT1G54640, AT4G11610, AT5G25430, AT5G02385, AT4G29120, AT4G08032, AT2G30105, AT5G05890, AT2G27060, AT1G69730, CYP82C3, AT2G26750, CHX3, UBC5, RCD1, AT2G43630, AT5G42210, AT1G62660, CYP707A2, KMS2, CBL6, AT3G19620, AT3G13061, AT2G28720, AT4G06557,
AT3G31950, AT2G18330, UBP22, AT3G10760, AT5G39540, CDG1, AT2G30850, OBP4, MYB19, AT4G01960, AGC1.7, AT5G26260, CYP86C1, AT3G44935, AT5G28894, FUT4, AT4G21650, AT1G61090, CRK38, UMAMIT47, HSP90.1, RIP3, AT1G32600, AT3G51400, AT1G28000,
AT4G40000, C4H, BGAL10, AT4G15980, AT5G19030, AT5G43535, ABC4, AT1G17910, CBL3, AT2G05330, AT2G38410, AT5G62820, AT2G34020, AT5G05220, AT4G12370, HDG7, AT2G04066, WRKY10, MYB81, AT2G11950, AT5G46040, AT3G02590, MAPKKK16, AT1G31530, AT1G70120,
PFK7, PLP3b, AZG2, AT4G16150, PFA-DSP3, RUG3, AT1G61660, KNAT7, IKU2, NDB4, PKp3, AT1G65170, RD26, AT3G55710, PGSIP3, PKR2, AT2G30560, AT5G23989, AT5G02140, SGR9, AT5G14495, UCNL, AT5G11730, AT1G72100, USP,
AT4G32060, AT3G19410, AT1G20320, AT4G01640, AT3G26805, AT2G16420, AT1G73490, AT5G14890, AT3G07500, AT2G23060, AT5G24205, AT3G57710, AT1G18900, ERD14, AT5G44590, AtNug2, AT3G04200, AT1G34490, AT3G56220, bHLH11, CPI1, ALMT6, ACT9, NADP-ME3, AT3G09930,
AT3G24490, AT2G47890, SRO2, SEC15A, LUP5, AT4G03930, PLL3, RHS18, AT1G62935, ATRX, AT1G78640, AT1G12150, NHX1, ELF8, FYPP1, CRK23, TBL3, AT4G10490, AT1G79245, AT4G15060, AT4G29654, GSO2, AT4G09870, NDP1, AT1G53550,
GAD5, AT4G23340, AT1G11440, Cand8, AT4G30760, AT5G56880, AT2G01667, ABCC12, AT1G72220, AT4G17780, AT1G73170, AT5G54240, PD1, CYP86B1, AT5G34431, AT5G04780, AT4G00600, GAD, AT3G58020, AT3G57880, AT3G52730, AT3G59540, AT2G05600, AT1G27000, AT3G04660,
AT5G04310, TBL8, SPL4, AT1G21050, BCAT-1, NUDT4, RHL41, AT1G80960, RUXF, AT3G30212, AT5G44310, AT5G17970, XTH16, TBL13, AT5G58640, ALDH2B4, LAZ5, AT1G77932, PEN3, LYK4, AT1G74220, AT1G05510, CYP81D5, MIR842, AT1G72530,
AT4G35655, AT5G39390, RAD23C, AT1G30680, AT3G44117, NAC093, AT3G07830, AT3G44326, AT2G23200, AT1G80940, AT5G54320, AT4G19460, AT4G00160, AT4G25940, AT1G26800, SFH3, ATG8E, AT1G30180, AT3G32383, AT5G20310, CYP72A15, CID12, AT2G23270, ZIP11, AT4G11700,
GulLO3, AT1G60340, AT5G40382, AT4G26490, AT4G25800, AT5G28570, AT3G22010, AT2G46940, AT4G07803, CYP705A9, AGL53, AT1G43775, ENODL20, AT3G16210, AT4G15715, AT5G23920, AT1G48220, AT2G23110, AT1G66990, CML30, AT3G01030, AT5G54450, AT1G48745, AT5G40590, AT1G23520,
YUC9, SRO5, AT1G12460, BT1, TTN8, AT3G42890, CRK1, AT3G25572, AT5G09770, AT5G66790, AT1G74770, scpl28, AT4G25330, JAC1, AT1G30190, AT1G32172, AT1G68850, AT3G13590, AT1G51440, PIRL2, AT3G03000, GNA1, AT1G50870, ABCB11, MIR863,
AT5G63700, AT1G26290, AT5G28885, AT2G20670, AT1G09170, GPX8, AT2G34150, AT3G46482, AT4G35295, DOF6, PUP1, CYP71B37, AT1G06020, ABCG16, AT3G19595, ABCG8, AT4G14390, MTPA1, CCL, AT4G03811, CYP71A15, AT2G16810, AT3G12775, AT4G26483, MAPKKK17,
SOS2, AT2G41473, PMH1, AT3G61410, AT1G27930, FAB1B, NRT2.3, AT5G54130, CLE25, AT4G06474, SIG4, AT3G22415, AT1G55265, AT5G30269, AT2G29370, ROPGEF13, AT1G20800, AT3G44262, AT1G17345, CYP705A2, AT5G51110, CCD7, AT3G13432, AT4G08910, AT1G15530,
CLO4, AT3G29830, AT3G59068, EMB2423, AT5G18980, AT5G28000, AT2G06060, HB-7, PRA1.B2, AT3G14710, sks8, ABCC15, AT2G42460, AT5G28520, AT3G06590, AT5G25102, AT1G64600, AT1G35320, AT4G17713, AT5G44680, AT5G02090, AT1G75260, AT5G16930, AT3G28160, ENODL18,
AT4G30910, AT3G10350, AT1G49110, CYP702A2, AT1G03440, AT3G48550, AT3G58210, AT1G65845, DUO3, SRP3, ARI3, AT1G52560, SOS3, AT1G61610, UMAMIT43-psi, AT2G11630, AT5G35780, IQD7, AT5G07650, PRA1.F1, AT3G27965, AT2G42990, AT3G62890, AT4G19770, AT5G43870,
AT5G06610, TAF11, LAC17, MYB36, ATL5, AT3G44713, CDR1, XIJ, AT1G06170, AT2G13110, AT5G52055, AT4G20820, 3xHMG-box2, AT2G29360, RLP36, TBL20, AT5G58412, AT4G31080, AT1G55030, CINV1, CHLM, AT5G34841, AT5G50360, AT3G49520, AT3G52990,
RIPK, AT4G18340, AT2G21630, AT4G08351, AT5G67640, LEC2, AT2G30310, NSH3, AT3G21330, TBL38, AT3G56760, CYP96A1, AT2G45840, AT3G12710, AT1G10090, AT4G05592, AT4G12545, AT4G08450, ARI6, AT5G53635, AT3G31023, MIR830, AT5G33533, AT2G18890, SQE6,
AT2G34610, AT5G41840, AT1G60520, MYB39, P4H5, AT2G39170, AT3G25573, CHX20, AT1G04000, SHT, ABCB13, AT1G52220, CRR28, AT1G44180, SCL28, DCP5, AT3G33058, AT1G22290, AT3G45577, AT5G11130, AT1G04470, AT5G57510, GRP2B, AT3G14960, AT3G28190,
AT3G50880, AT4G06654, AT1G32030, AT2G40990, scpl10, AT1G28640, AT4G22066, MYB119, AT3G27095, AT1G32780, FTIP1, AT3G30250, TPR1, AT1G69572, WRKY35, AT2G25380, AT3G05741, emb2734, AT4G05540, AT2G32380, CYP71B26, CHX17, NUC, CRF2, ABO1,
AT4G16155, ABCG4, AT4G29450, AT2G10617, AT3G27865, AT1G26350, AT4G12065, AT3G45120, ANAC087, AT5G24070, CYP71B30P, AT3G52530, AT3G01750, DD18, AT1G50630, GH9B10, TPS21, FLA12, AT1G49870, AT2G05580, AT1G80540, CSLE1, AT4G34480, AT2G32350, AT2G17060,
AT5G52420, RPI2, BAT5, IDD5, AT1G30470, PTF1, AT5G24879, AT5G55056, AT5G28620, AT5G41120, AT4G19045, 4CL2, AT4G22980, AT3G05470, SZF1, AT3G05350, ATPMEPCRC, CYP71B3, AT1G64295, UGT71C2, AT3G49480, AT3G53040, AT2G29620, AT5G29562, bZIP43,
AT4G00530, AT2G42480, GRF8, AT1G09680, AT5G45220, AT1G20180, AT1G76980, AT2G13623, ASL9, AT4G22490, AT1G27385, AT1G72460, MEI1, AT5G11070, AT5G57080, AT2G07510, AT5G13181, PI4K GAMMA 1, AGO3, PATL1, AT4G36850, AKN2, AT1G66540, AT1G64830, AT3G18170,
AT2G13706, ATAUX2-11, AT3G13800, AT2G32050, AT4G27190, ABCC3, WRKY65, SK10, RPT2, KCS5, IDD12, PUM14, AT5G40470, AT4G18540, CP12-3, NAC049, AT1G34500, GCT, MCA2, AT4G18450, CYP71B38, AT3G49440, AT2G43890, AGP27, BON1,
PUB45, AT5G63690, AT5G14995, MYA1, CIPK17, PLDEPSILON, AT5G37160, AT5G49260, AT2G23830, PIN8, AT4G33970, AMT1;2, AT2G31850, AT3G55080, UGT73C7, VDAC3, AT5G14590, UBP5, AT1G42240, AT1G07120, AT1G65110, AT2G41910, GBF1, AT2G17670, AT3G12585,
AT2G04290, AT4G30662, G3Pp2, PLIM2c, WAG2, AT3G61490, AT5G51920, AT5G57760, AT1G59780, AT3G02370, CPK20, AT5G28524, AT3G24750, AT1G35820, AT3G22850, FUT8, AT3G51700, AT4G19410, SYTD, KNAT4, AT1G55240, AT5G03435, AT4G10507, RKL1, AT1G41840,
BEH1, SDR4, AT3G60510, BSK11, MIPS1, ABCC10, AMY2, AT5G38550, AT5G52901, AT1G10340, BG3, AT1G63480, AT1G33440, AT4G29905, AT5G51250, AT1G19530, AT1G51000, AT5G52490, AT3G32116, RL2, ABCG40, AT2G23390, AT3G50651, CYCB3;1, AT1G19040,
SUS6, CDKC;1, AT3G58300, AT4G17260, AT1G60400, MYB112, KT1, AT1G19160, AT3G61035, AT2G31725, CYP86C2, AT3G16555, AT4G36460, SCL14, AT4G15430, AT2G19410, AT1G09110, BGLU1, AT5G65100, LBD7, ACX2, AT1G53030, AT5G27140, GAPC1, AT4G13440,
AT3G23480, AT5G47030, AT3G29156, AT1G66910, AT4G29090, AT5G38900, AT4G05430, AT3G02010, ZFP3, AT2G38150, CYP81H1, AT1G72780, AT5G06440, AT1G69080, SDN2, AT4G17210, AT2G22460, AT2G34270, RGL3, AT1G49900, UGT75B1, AT1G16860, PLDP2, UMAMIT20, PUM7,
AT4G17670, AT2G43860, AT5G28776, LAF1, AT3G46650, AT5G06520, CPK14, AT3G46280, AT3G49832, AT1G02990, AT4G06692, PERK7, ATL1F, LFR, HB21, AT4G01985, SCL21, AT1G48150, AT3G01830, AT4G27300, AT5G54370, EXPA17, AT5G62576, WPP3, AT3G49270,
AT4G19980, AT1G52315, AT3G48390, AT1G30845, AT3G24460, KCS18, AT1G60240, AT1G22510, AT3G52220, ABCI15, UGT76E1, ABCG19, AT3G10986, AT2G03200, AT3G05460, AT3G53980, LTL1, AT2G14500, UGT73B1, GSO1, ACS8, CAP1, AT5G52930, AT5G43790, HSD2,
AT5G63130, MYB80, AT5G32975, AT3G05320, PGA4, AT4G20860, AT4G19452, APT2, AT5G01150, AT1G64330, AT1G43600, AT2G24760, AT3G03510, XTH31, AT3G06470, AT1G56040, AT3G26235, CYP707A4, AT2G45720, AT2G02700, ATU2AF65A, KEA1, UBP11, AT3G45940, AT1G30130,
AT5G41401, AT5G35760, TRFL2, AT5G63087, AT1G09710, AT1G11860, AT4G14368, AT4G35410, UBC29, AT5G42092, ROPGEF9, AT5G29090, AT5G45085, AT2G24370, AT2G31130, AT3G46080, AT3G50270, AT1G22570, DOGT1, AT4G03290, AT2G24560, AT1G35220, RLP24, AT2G05120, AT4G13965,
CHX6A, AT4G13100, TBL33, AT2G07362, ELF4-L1, AT4G02170, FAC1, YSL1, AT2G44380, MC9, PLP4, AT2G05090, ECA2, NPQ4, AT2G32750, AT5G42490, PIRL1, NTRB, AT5G18661, AT5G17830, AT1G48510, AT3G20220, ANX2, CYP86C3, AT3G55420,
AT2G44370, AT5G20700, AT2G04810, BOA, AT2G28580, AT3G50180, AT3G05620, AT2G36700, APL2, OBP2, TH1, AT5G37970, AT2G41730, CYP71B7, AT5G43390, NHL1, AT5G05070, MSRB5, AT3G10320, NPC4, AT1G41825, AT4G30770, OHP2, AT4G19580, GTG1,
BCAT7, AT5G46160, BI1, AT2G25330, AT4G29030, AT4G24100, AIRP2, FMO GS-OX3, ARD3, MYB16, AT5G47530, EDA10, BBX10, MEO, AT2G19700, AT3G26612, AT3G19440, AT2G33780, TBL37, ABCB9, AT5G04440, AT2G25320, CHX14, HCD1, AT2G44070,
ACR9, AT1G66870, AT2G29820, AT5G61260, AT4G09100, MIR169b, CRK13, AT4G19520, AT5G59450, PIL6, AT4G16460, A/N-InvC, CAM3, GGH3, AT1G58122, STP2, AT4G30040, AT1G52415, AT2G34030, BIM3, ATR2, PUP2, AT5G37540, AT5G38270, ABCA1,
AT2G17150, AT1G07850, HIPP25, AT5G58820, AT3G01270, AT1G61860, AT5G26330, AT1G30455, AT4G18425, RLP6, AT2G15760, BGLU5, CRF9, AT2G38950, AT5G54330, NLA, AT5G25320, YSL3, CEN2, PUM13, AT5G38700, AT2G04690, AT4G02100, AT3G42886, AT2G10610,
CESA4, ATM1, AT3G21755, KNAT6, ALDH3F1, AT5G47460, AT4G16680, AT2G34280, AT3G25290, AT5G42950, AT4G18920, AT1G52440, AT5G40830, AT2G35080, AT2G39360, AGC2-1, AT3G54530, PUM10, AT3G45450, AT3G25200, AT2G45530, AT3G09830, AT4G22758, EMF1, AT2G15140,
AT5G41710, NIP5;1, IRX9, AT5G53680, NAC041, AT1G75261, AT3G61947, MIR776, PLC1, ABCA3, AT1G64035, G18F, AT3G45490, AT1G27590, GATB, CPK22, AT2G05500, AT5G03810, RAV1, AT4G10520, AT2G27180, AT5G25500, AT2G44710, CYP71B29, AT1G26390,
BGLU46, NAC010, AT1G53690, AT1G69630, AT2G21220, AT5G19630, AT1G57670, AT3G28940, AT4G26055, OFP17, AT3G30805, TET6, AT5G53230, PSD3, AT4G33590, AT4G36230, AT4G00165, FAR8, TTA1, LECRKA4.1, AT1G61710, ARI12, BR6OX2, AT5G38610, AT2G44390,
AT1G17400, THI1, AT2G21550, AT1G79620, AL7, CYP708A3, IRX1, AT1G61060, PMZ, AT2G19530, AT5G37175, AT1G17960, AT3G19274, AT2G19200, BBX16, AT4G12100, FAR6, AT1G80570, MYB98, AT4G07896, AT5G59600, AT3G31068, AT1G20280, SIS3, AT3G18950,
AT5G52270, AT5G03858, AT1G55035, AT5G07260, DREB2B, AT1G10810, AT1G12725, CHX27, AT1G34050, AT5G56830, CRK36, AT4G33820, AT3G55720, AT5G53800, AT5G22470, AT5G08250, AT2G25040, J20, AT5G46490, AT1G77550, AAP2, AT1G67130, AT5G59670, EXPA9, MUR4,
VIM1, AT1G76780, PGL1, AT3G23420, AT1G24068, GH9C3, PUB22, AT3G26880, AGL56, AT1G64050, AT1G18060, AT1G66860, AT5G54045, AT3G21340, AT5G66660, AT1G51120, PRMT10, AT5G07760, AT3G58820, AT5G11490, GDU4, ABO6, AT3G28880, AT3G11420, AT1G18265,
AT5G04000, AT2G31035, LECRKA4.2, ABCB7, BIO1, AT1G64840, AT4G29700, AT1G57565, AT1G34095, AT3G11320, CHAT, AT4G09920, DSEL, AT59, AT5G44380, AT4G13265, AT4G08555, AT5G35950, GAE6, AT3G28600, MIR858a, AT1G34420, AT1G14315, AT1G11690, PARG2,
GSTF14, AT5G14860, AT1G43630, AT5G66052, AT1G60160, AT5G03920, ROPGEF8, MSL5, MIR868, AT2G03460, AT4G16230, AT3G05770, AT5G38960, MSRB8, AT3G25670, POK2, AT5G44540, AT5G44760, SK6, FH4, TRM13, AT3G47660, AT1G51790, GSTU2, AT4G06479,
AT3G33154, RPP13, AT1G60070, SK16, AT3G28780, RABG3c, AT3G07450, CUL2, AT1G60380, AT5G27800, AMT1;4, AT5G24450, NHX6, AT3G10930, ABCB5, SAL2, AT1G62690, AT1G10790, AT2G34890, AT3G25233, PGM3, AT5G22730, AT3G56520, AT5G03020, AT3G51410,
PP2C5, GAE1, AT4G06646, NAC047, AT5G54930, CAB2, AT2G42360, MKK7, AT4G01290, PRK6, AT1G58643, AT4G11930, LCR11, MAP1D, AT5G31122, AT4G07736, AT5G39460, ARF16, AT2G37820, AHL1, DAU1, AT1G33030, AT1G20920, AT3G09375, GATA23,
AT1G33250, ABCG26, AT4G09120, AT2G33420, PHT1;3, AT1G62510, AT5G26250, AOP3, LOX6, AT5G51260, AT5G26080, AT5G38490, CIL, AT2G43255, WRKY29, AT1G02630, AT1G69190, AT1G73440, AT5G15390, NCED9, AT1G51230, XGD1, AT5G16350, PHB7, E13L3,
AT5G17630, TIP5;1, sks16, ABCG20, SK5, TPR14, AT3G11285, EC1.4, HEMA2, SUS3, GPAT8, LETM1, AT3G46260, IAA32, AT3G58290, PBD1, AT2G23880, AT1G62320, AT2G15910, AT1G66090, AT3G29330, XBAT34, KOR2, NAC095, CNGC18,
LBD41, AT5G55780, NTRC, AT5G28927, AT4G28890, PUB23, AT5G46780, AT1G24420, STO, AOR, EMB1075, ALP, AT5G46500, ELP, MGL, AT1G74940, RALFL24, AT5G06330, AT1G47300, AT5G23360, CNGC8, AT2G45300, AT4G31470, PEN2, AT3G16350,
NET1B, AT4G06700, FAD2, AT2G18540, ZAT7, AT5G44950, bZIP42, AT3G16180, CAX2, AT1G14390, AT1G66920, AT5G45850, emb2731, AT5G48130, AGL52, AT1G50930, AT2G21640, AT5G18450, AT3G20850, AT3G45810, AT4G33770, AT5G43120, AT4G22730, AT3G52330, AT2G19230,
AT1G15200, AT5G43920, AT5G04690, AT5G37445, ABCB3, ATPP2-B3, ABCG6, NSH4, AT2G23700, AT1G28685, AT1G61620, AT1G11608, AT3G20300, AT2G45940, SAY1, AT5G11840, PUB12, AT2G19960, MYB17, AT1G66820, AT2G37320, AT4G15990, AT1G69526, AT5G41774, GT2,
AT1G63750, AGL51, AT5G40300, NAC007, AT5G11412, AT4G01380, AT3G42047, ABCE3, AT1G77480, AT4G17700, AT3G45310, AT4G27570, BZO1, GA2OX8, VDD, AT1G78450, PMT2, AT5G62860, PPC3, AT5G32900, CSLD1, AT3G54410, NAC088, RLP47, YUC8,
CYSA, HIPL2, AT3G45680, AT5G52880, AT2G11820, AT4G29020, AT1G22160, AT1G68420, EMB1030, AT4G19360, PRN, HSBP, ABCA12, GLR1.3, AT2G39650, EXO70H3, MIR406, AT1G11410, AT1G56710, AT5G17590, AT3G60965, AT4G25300, bHLH38, AT1G35420, PERK11,
RABG1, AT4G15650, AT4G26980, AT1G06750, AT1G14160, VSR2, CAX4, AT2G32870, AT1G24256, AT1G20940, AT1G60060, AAE18, AT3G23685, LARP6c, RKD4, TBL2, TIM50, OCT6, AT1G09410, AT1G04360, AT5G53100, RHS16, AT2G25605, DIN9, AT3G17550,
AT2G27410, AT4G13680, STP14, U2.6, YUC1, AT2G17043, AT1G01180, ZF14, AT4G29970, AT1G30780, HMGS, AT3G45930, AT3G47200, CRK27, AT4G37030, AT3G16960, AT2G43230, AT1G56030, CYP709B1, AGL20, AT4G35160, AT5G19700, SOT12, AT1G72350, NF-YA8,
AT5G51930, IDL2, AT3G25182, AT5G60190, AT1G30670, AT1G26420, AT2G41840, AT1G11390, IDL3, PIL5, AT2G36980, AT2G14550, AT1G69790, AT3G28420, AT1G44160, PCFS4, SPT1, SNX2b, XTH20, AT5G62730, FAD3, AT4G00300, AT3G56740, AT3G04150, AT1G18420,
AT2G42110, AOX1B, AT4G00232, TOC64-V, AT2G29180, AT2G23450, ATCHX13, AT1G50130, AT4G23500, bHLH071, AT4G08485, AT5G58840, AT4G22190, AT5G54560, AT4G01000, AT3G25090, AT2G37470, ABCG12, AT1G20740, AT3G49410, AT5G46105, AT1G52910, AT2G10430, ECA3, NAM,
AT1G43040, AT1G29475, AT1G58040, Prx37, AT1G80470, AT2G27540, AT1G49290, AT3G25510, AT1G11915, TPR13, AT3G46890, CAF1a, AT4G39290, ABCB2, GATA20, AT4G35220, CYCA3;3, UGT73C1, GH9B12, AT1G67520, AT1G05320, AT3G50295, BDG1, AT1G66190, CIPK20,
AT3G42430, GDH3, VND1, AT1G49960, AT1G50070, AT5G65660, AT2G42220, AT3G44274, AT5G32925, TMK1, ABCC14, TUB3, AT4G12690, AT4G13611, ABCG35, LOG2, RLP54, EXPA10, AT1G58170, AT1G44382, CRF10, UGT85A1, AT1G61400, AT5G28050, AT5G04700,
AT5G11140, TBL4, AT5G03750, PERK5, AT3G26820, TPK4, ARCK1, AT3G29340, AT5G46200, UVR8, AT4G28370, AT3G45790, ACBP1, AT4G35380, AT5G07090, AT1G19835, LOX5, PTR5, UGT73C2, DEG3, RGE1, UMAMIT14, AT4G07460, RLP14, AT3G23270,
AT2G15740, EXO70D1, AT2G23834, ABCG15, OPT9, AT2G26692, AT1G11930, AT3G04715, AT3G45390, SNRK2.3, AT3G54520, ADH1, AT1G60330, AT1G23037, MYB29, AT5G64420, AT5G05640, U2.3, AT5G57570, PORA, AT1G17340, ASA1, AT3G06090, SK21, AT5G33370
